Organism: Homo sapiens
Source: Enrichr library Rare Diseases GeneRIF ARCHS4 Predictions
Set type: genes associated with a disease
Resource: https://www.ncbi.nlm.nih.gov/gene/about-generif

Genes (200):
AC004980.7, AC013461.1, ACP4, AJM1, ALPK2, ANKFY1, APBB2, ARFGAP2, ARHGAP21, ARHGDIA, ATP2A2, B3GALT4, BEST1, BTBD1, BZW2, CAND1, CAPRIN1, CBFA2T2, CBX5, CCNF, CDK6, CDT1, CGB7, CIAO3, CICP16,
CIMAP1A, CKAP5, CLASP1, CNN3, CNP, CS, CSNK1D, CTB-60B18.10, CTD-2521M24.13, CTNNB1, CTU2, DAAM2, DBN1, DCHS1, DGCR8, DHX30, DIPK1B, DMD, DMPK, DNASE1L2, DOHH, DST, DTNA, DVL2, E4F1,
EME2, ERMN, ETV5, EXOC6B, EXOC7, FBN2, FBXO10, FEZ1, FGF1, FHOD3, FOXD4L4, FOXM1, FSCN2, FZR1, GGA3, GGCX, GLI4, GPM6B, GPR179, GPR37L1, GPRC5B, GPS1, GPSM2, GTF2I, HAGHL,
HERC2, HSD17B1P1, HUWE1, IFFO1, INTS6, IPO9, IVD, JMJD8, KAZALD1, KBTBD4, KIF1B, KRT8P29, LANCL1, LENEP, LRRC24, LRRC41, LRWD1, MAGED1, MAP3K12, MAP4, MAP6D1, MAPK12, MC1R, MCCD1, MED16,
MEGF8, METRN, MFSD12, MICAL3, MLC1, MLST8, MPDZ, MSLNL, MTCL2, MUM1, MVB12B, MYOM1, NEBL, NONO, NTN3, OR6L2P, P2RY11, PAQR4, PCDHGC3, PCNT, PEX39, PFKM, PHLDB1, PLN, PLP1,
PLXNB3, PMP2, POPDC1, PPP2R1A, PPP5C, PRPF8, PTOV1, PTPRS, QKI, RAB11FIP3, RAB26, RABGAP1, RABL6, RCE1, RECQL4, RNF225, RNF40, RP11-415I12.2, RP11-551L14.7, RRP7A, RRP7BP, RTEL1-TNFRSF6B, RTL6, RXFP4, SACS,
SASH1, SEPTIN8, SF3B3, SLC27A1, SLC33A2, SLC35B2, SLC9A5, SLFNL1, SMARCC2, SORBS1, SPHK2, SPSB2, SPTBN1, ST3GAL2, STARD9, TAF6L, TANC1, TAS1R3, TBL3, TCF12, TECRL, TEX2, TIGD5, TJP1, TMEM120B,
TONSL, TPGS2, TRIM41, TTN, TTYH1, TUBB, UBA1, USP11, USP22, USP5, VPS4A, WDR24, WFIKKN1, XPO4, YEATS2, YWHAE, YWHAQ, ZBTB12, ZNF213, ZNF276, ZNF324, ZNF446, ZNF594, ZNF629, ZNF79

Set: Schwannomatosis
